Organism: Rattus norvegicus
Source: Rat Genome Database disease ontology annotations
Evidence codes: ISO sequence orthology

Genes annotated directly (2):
- Eda (ectodysplasin-A): ISO from CTD; ISO from OMIM; ISO from ClinVar PMID:11279189
- Hycc1 (hyccin PI4KA lipid kinase complex subunit 1): ISO from ClinVar PMID:16951682

Disease: Selective Tooth Agenesis, X-Linked, 1
Identifier: DOID:9000986
Synonyms: Hypodontia-Oligodontia, X-Linked, 1; STHAGX1
Parent terms: is a tooth agenesis; is a X-linked monogenic disease
